Lathyrus oleraceus: curated Gene Ontology annotations
Source: UniProt-GOA
Evidence codes: EXP inferred from experiment; IDA direct assay; IEP expression pattern; IMP mutant phenotype; IPI physical interaction; ISS sequence or structural similarity; NAS non-traceable author statement; TAS traceable author statement

CAAX-protein geranylgeranyltransferase complex (cellular component, GO:0005953)
- FTA (Protein farnesyltransferase/geranylgeranyltransferase type-1 subunit alpha): part of, ISS

Golgi apparatus (cellular component, GO:0005794)
- UPTG (Probable UDP-arabinopyranose mutase 1): located in, IDA PMID:1834664; located in, EXP PMID:9207152

Golgi membrane (cellular component, GO:0000139)
- NOD3 (Hydroxyproline O-arabinosyltransferase NOD3): located in, ISS

TAT protein transport complex (cellular component, GO:0033281)
- TATB (Sec-independent protein translocase protein TATB, chloroplastic): part of, IDA PMID:11502764
- TATA (Sec-independent protein translocase protein TATA, chloroplastic): part of, IDA PMID:10402459
- TATC (Sec-independent protein translocase protein TATC, chloroplastic): part of, IDA PMID:19207210; part of, IDA PMID:22564412

chloroplast (cellular component, GO:0009507)
- P82322 (Unknown protein from spot 103 of 2D-PAGE of thylakoid): located in, NAS PMID:10715320
- SGR (Protein STAY-GREEN, chloroplastic): located in, IDA PMID:17709752
- tufA (Elongation factor Tu, chloroplastic): located in, IDA PMID:15219860
- Q6R6M7 (Isocitrate dehydrogenase [NADP]): part of, IDA PMID:16661892

chloroplast nucleoid (cellular component, GO:0042644)
- SIR (Sulfite reductase [ferredoxin], chloroplastic): located in, IDA PMID:17371503; located in, IDA PMID:11997391

chloroplast outer membrane (cellular component, GO:0009707)
- OEP37 (Outer envelope pore protein 37, chloroplastic): located in, ISS
- OEP24 (Outer envelope pore protein 24, chloroplastic): located in, IDA PMID:9668138
- OEP21 (Outer envelope pore protein 21, chloroplastic): located in, IDA PMID:10523295

chloroplast stroma (cellular component, GO:0009570)
- SecA (Protein translocase subunit SecA, chloroplastic): located in, IDA PMID:7989297
- SPP (Stromal processing peptidase, chloroplastic): located in, IDA PMID:7638164; located in, TAS PMID:1385116
- SIR: located in, IDA PMID:17371503

chloroplast thylakoid membrane (cellular component, GO:0009535)
- TATB: located in, IDA PMID:11502764
- TATA: located in, IDA PMID:10402459
- ndhK (NAD(P)H-quinone oxidoreductase subunit K, chloroplastic): located in, IDA PMID:9448329
- TATC: located in, IDA PMID:22564412; located in, IDA PMID:19207210

cytoplasm (cellular component, GO:0005737)
- RMS3 (Strigolactone esterase RMS3): located in, ISS
- PGM1 (Phosphoglucomutase, cytoplasmic): located in, ISS
- P80572 (Alcohol dehydrogenase class-3): located in, ISS
- eIF4E (Eukaryotic translation initiation factor 4E-1): located in, IDA PMID:21283665; located in, ISS
- COCH (BTB/POZ domain and ankyrin repeat-containing protein COCH): located in, ISS
- FYPP (Phytochrome-associated serine/threonine-protein phosphatase): located in, IDA PMID:12468726
- STS1 (Stachyose synthase): located in, NAS PMID:11675396
- P12886 (Alcohol dehydrogenase 1): located in, ISS

etioplast membrane (cellular component, GO:0034426)
- OEP24: located in, IDA PMID:9668138
- OEP21: located in, IDA PMID:10523295

glycine cleavage complex (cellular component, GO:0005960)
- GDCSH (Glycine cleavage system H protein, mitochondrial): part of, IDA PMID:3143355
- GDCSP (Glycine dehydrogenase (decarboxylating), mitochondrial): part of, IDA PMID:3143355
- LPD (Dihydrolipoyl dehydrogenase, mitochondrial): part of, IDA PMID:3143355
- GDCST (Aminomethyltransferase, mitochondrial): part of, IDA PMID:3143355

mitochondrial inner membrane (cellular component, GO:0005743)
- COX1 (Cytochrome c oxidase subunit 1): located in, ISS
- COX2 (Cytochrome c oxidase subunit 2): located in, ISS
- MT-CYB (Cytochrome b): located in, ISS

mitochondrial matrix (cellular component, GO:0005759)
- GDCSH: is active in, IDA PMID:3143355
- GDCSP: is active in, IDA PMID:3143355
- LPD: is active in, IDA PMID:3143355
- GDCST: is active in, IDA PMID:3143355

mitochondrial outer membrane (cellular component, GO:0005741)
- POR1 (Outer plastidial membrane protein porin): located in, IDA PMID:7523392

mitochondrion (cellular component, GO:0005739)
- MitHPPK/DHPS (Folate synthesis bifunctional protein, mitochondrial): located in, IDA PMID:9118956
- LPD: part of, IDA PMID:8904806

nucleus (cellular component, GO:0005634)
- Q9SAZ0 (Leghemoglobin Lb120-34): located in, ISS
- RMS3: located in, ISS
- Q9SAZ1 (Leghemoglobin Lb120-8): located in, ISS
- O80405 (Leghemoglobin Lb120-1): located in, ISS
- O48668 (Leghemoglobin Lb5-10): located in, ISS
- O48665 (Leghemoglobin Lb120-29): located in, ISS
- eIF4E: located in, IDA PMID:21283665; located in, ISS
- COCH: located in, ISS
- F8RP38 (Zinc finger LSD1-type domain-containing protein): located in, IMP PMID:21811563
- PCNA (DNA sliding clamp PCNA): located in, ISS
- CYCLOPS (Protein CYCLOPS): located in, ISS
- P02233 (Leghemoglobin-1): located in, ISS

peroxisomal matrix (cellular component, GO:0005782)
- P25890 (Catalase): located in, ISS

plasma membrane (cellular component, GO:0005886)
- COCH: located in, ISS

plasmodesma (cellular component, GO:0009506)
- UPTG: located in, IDA PMID:1834664

pore complex (cellular component, GO:0046930)
- OEP24: part of, IDA PMID:9668138

protein farnesyltransferase complex (cellular component, GO:0005965)
- FTB (Protein farnesyltransferase subunit beta): part of, ISS
- FTA: part of, ISS

protein-containing complex (cellular component, GO:0032991)
- HSP18.1 (18.1 kDa class I heat shock protein): part of, IMP PMID:19717454

thylakoid (cellular component, GO:0009579)
- P82322: located in, NAS PMID:10715320

thylakoid membrane (cellular component, GO:0042651)
- TATA: located in, IDA PMID:10402459

1,4-alpha-glucan branching enzyme activity (molecular function, GO:0003844)
- SBEI (1,4-alpha-glucan-branching enzyme 1, chloroplastic/amyloplastic): enables, IMP PMID:7894509

2-amino-4-hydroxy-6-hydroxymethyldihydropteridine diphosphokinase activity (molecular function, GO:0003848)
- MitHPPK/DHPS: enables, IDA PMID:9118956

3-aminopropanal dehydrogenase (NAD+) activity (molecular function, GO:0102244)
- AMADH1 (Aminoaldehyde dehydrogenase 1, peroxisomal): enables, EXP PMID:20026072
- AMADH2 (Aminoaldehyde dehydrogenase 2, peroxisomal): enables, EXP PMID:20026072; enables, EXP PMID:21740525

5'-3' RNA polymerase activity (molecular function, GO:0034062)
- rpoC2 (DNA-directed RNA polymerase subunit beta''): enables, ISS

ATP binding (molecular function, GO:0005524)
- SecA: enables, IDA PMID:9342223

ATP hydrolysis activity (molecular function, GO:0016887)
- P30164 (Actin-1): enables, ISS
- P30165 (Actin-2): enables, ISS
- P46258 (Actin-3): enables, ISS

DNA binding (molecular function, GO:0003677)
- SIR: enables, IDA PMID:17371503; enables, ISS

DNA-binding transcription factor activity (molecular function, GO:0003700)
- MTF1 (MADS-box transcription factor 1): enables, NAS PMID:9869431

GTPase activity (molecular function, GO:0003924)
- TUBA1 (Tubulin alpha-1 chain): enables, ISS

RNA binding (molecular function, GO:0003723)
- eIF4E: enables, IDA PMID:15469495; enables, ISS

S-(hydroxymethyl)glutathione dehydrogenase (NAD+) activity (molecular function, GO:0106322)
- P80572: enables, EXP PMID:8643621

S-(hydroxymethyl)glutathione dehydrogenase (NADP+) activity (molecular function, GO:0106321)
- P80572: enables, EXP PMID:8643621

UDP-arabinopyranose mutase activity (molecular function, GO:0052691)
- UPTG: enables, ISS

UDP-arabinose 4-epimerase activity (molecular function, GO:0050373)
- UGE1 (Bifunctional UDP-glucose 4-epimerase and UDP-xylose 4-epimerase 1): enables, IDA PMID:19754426

UDP-glucose 4-epimerase activity (molecular function, GO:0003978)
- UGE1: enables, EXP PMID:19754426

alcohol dehydrogenase (NAD+) activity (molecular function, GO:0004022)
- P80572: enables, EXP PMID:8643621
- P12886: enables, EXP PMID:3309331

alpha-amyrin synthase activity (molecular function, GO:0042561)
- OSCPSM (Mixed-amyrin synthase): enables, IDA PMID:10848960

aminobutyraldehyde dehydrogenase (NAD+) activity (molecular function, GO:0019145)
- AMADH1: enables, IDA PMID:20026072
- AMADH2: enables, IDA PMID:20026072; enables, EXP PMID:21740525

aminomethyltransferase activity (molecular function, GO:0004047)
- GDCST: enables, IDA PMID:3143355

aspartate carbamoyltransferase activity (molecular function, GO:0004070)
- PYRB1 (Aspartate carbamoyltransferase 1, chloroplastic): enables, ISS
- PYRB2 (Aspartate carbamoyltransferase 2, chloroplastic): enables, ISS
- PYRB3 (Aspartate carbamoyltransferase 3, chloroplastic): enables, ISS

beta-amyrin synthase activity (molecular function, GO:0042300)
- OSCPSM: enables, IDA PMID:10848960

calcium ion binding (molecular function, GO:0005509)
- O82709 (Calnexin homolog): enables, TAS PMID:10504570
- P08688 (Albumin-2): enables, ISS

chloroplast protein-transporting ATPase activity (molecular function, GO:0016464)
- SecA: enables, EXP PMID:9342223

cytochrome-c oxidase activity (molecular function, GO:0004129)
- COX1: enables, ISS
- COX2: enables, ISS

diamine oxidase activity (molecular function, GO:0052597)
- Q43077 (Primary amine oxidase): enables, IDA PMID:16846222

dihydrolipoyl dehydrogenase (NADH) activity (molecular function, GO:0004148)
- LPD: enables, IDA PMID:8904806; enables, IDA PMID:3143355

dihydropteroate synthase activity (molecular function, GO:0004156)
- MitHPPK/DHPS: enables, IDA PMID:9118956

galactinol-raffinose galactosyltransferase activity (molecular function, GO:0047268)
- STS1: enables, IDA PMID:11675396

gamma-guanidinobutyraldehyde dehydrogenase (NAD+) activity (molecular function, GO:0047107)
- AMADH1: enables, IDA PMID:20026072
- AMADH2: enables, IDA PMID:20026072

gibberellin 3-beta-dioxygenase activity (molecular function, GO:0016707)
- LE (Gibberellin 3-beta-dioxygenase 1): enables, IDA PMID:9238076

glutathione-disulfide reductase (NADPH) activity (molecular function, GO:0004362)
- Q43621 (Glutathione reductase, cytosolic): enables, ISS
- GR (Glutathione reductase, chloroplastic/mitochondrial): enables, ISS

glycine dehydrogenase (decarboxylating) activity (molecular function, GO:0004375)
- GDCSP: enables, IDA (has input UniProtKB:P16048; has input glycine zwitterion) PMID:3143355

identical protein binding (molecular function, GO:0042802)
- OEP37: enables, IDA PMID:16624824
- TOC34 (Translocase of chloroplast 34): enables, IPI with UniProtKB:Q41009 PMID:18400179; enables, IPI with UniProtKB:Q41009 PMID:24631462
- HSP18.1: enables, IPI with UniProtKB:P19243 PMID:19717454; enables, IPI with UniProtKB:P19243 PMID:20133845
- SYM8 (Probable ion channel SYM8): enables, NAS PMID:17918620

imidazoleglycerol-phosphate dehydratase activity (molecular function, GO:0004424)
- HIS3 (Imidazoleglycerol-phosphate dehydratase, chloroplastic): enables, ISS

magnesium ion binding (molecular function, GO:0000287)
- MitHPPK/DHPS: enables, IDA PMID:9118956

metal ion binding (molecular function, GO:0046872)
- SPP: enables, IDA PMID:9636172

metalloendopeptidase activity (molecular function, GO:0004222)
- SPP: enables, IDA PMID:10508853; enables, TAS PMID:1385116; enables, TAS PMID:7638164

methionine adenosyltransferase activity (molecular function, GO:0004478)
- SAMS2 (S-adenosylmethionine synthase 2): enables, ISS
- SAMS1 (S-adenosylmethionine synthase 1): enables, ISS

monoatomic ion channel activity (molecular function, GO:0005216)
- OEP37: enables, IDA PMID:16624824

phenylalanine ammonia-lyase activity (molecular function, GO:0045548)
- PAL2 (Phenylalanine ammonia-lyase 2): enables, ISS
- PAL1 (Phenylalanine ammonia-lyase 1): enables, ISS

phosphoglucomutase activity (molecular function, GO:0004614)
- PGMP (Phosphoglucomutase, chloroplastic): enables, ISS
- PGM1: enables, ISS

porin activity (molecular function, GO:0015288)
- OEP24: enables, IDA PMID:9668138
- OEP21: enables, IDA PMID:10523295

primary methylamine oxidase activity (molecular function, GO:0008131)
- Q43077: enables, ISS

protein binding (molecular function, GO:0005515)
- PETF (Ferredoxin-1, chloroplastic): enables, IPI with UniProtKB:P10933 PMID:15147197
- PETH (Ferredoxin--NADP reductase, leaf isozyme, chloroplastic): enables, IPI with UniProtKB:P09911 PMID:15147197; enables, IPI with UniProtKB:Q8SKU2 PMID:20974920
- TOC75 (Protein TOC75, chloroplastic): enables, IPI with UniProtKB:Q9MUK5 (occurs in Toc complex) PMID:15317846; enables, IPI with UniProtKB:Q9MUK5 (occurs in Toc complex) PMID:16619024
- TOC34: enables, IPI with UniProtKB:Q9MUK5 (occurs in Toc complex) PMID:15317846; enables, IPI with UniProtKB:P48347 PMID:16619024; enables, IPI with UniProtKB:Q9MUK5 (occurs in Toc complex) PMID:16619024
- CnB (Calcineurin B-like protein): enables, IPI with UniProtKB:Q84XC0 PMID:16478466
- TIC62 (Protein TIC 62, chloroplastic): enables, IPI with UniProtKB:P10933 PMID:20974920
- Q84XC0 (non-specific serine/threonine protein kinase): enables, IPI with UniProtKB:Q8L7F6 PMID:16478466
- Q9LKR1 (AIG1-type G domain-containing protein): enables, IPI with UniProtKB:Q9MUK5 (occurs in Toc complex) PMID:10725334; enables, IPI with UniProtKB:Q9MUK5 (occurs in Toc complex) PMID:15317846; enables, IPI with UniProtKB:Q9MUK5 (occurs in Toc complex) PMID:16619024
- HSP18.1: enables, IPI with UniProtKB:P00346 PMID:19717454; enables, IPI with UniProtKB:P08659 PMID:19717454
- CAB8 (Chlorophyll a-b binding protein 8, chloroplastic): enables, IPI with UniProtKB:O22265 PMID:20828566; enables, IPI with UniProtKB:Q8LBP4 PMID:20828566
- GAPA (Glyceraldehyde-3-phosphate dehydrogenase A, chloroplastic): enables, IPI with UniProtKB:P12859 PMID:18322016
- eIF4E: enables, IPI with UniProtKB:P29152-PRO_0000040381 PMID:21283665
- GAPB (Glyceraldehyde-3-phosphate dehydrogenase B, chloroplastic): enables, IPI with UniProtKB:P12858 PMID:18322016
- TOC64 (Translocon at the outer membrane of chloroplasts 64): enables, IPI with UniProtKB:Q9LKR1 (occurs in Toc complex) PMID:10725334; enables, IPI with UniProtKB:Q41009 (occurs in Toc complex) PMID:15317846; enables, IPI with UniProtKB:Q43715 (occurs in Toc complex) PMID:15317846
- F8RP38: enables, IPI with UniProtKB:Q96321 (occurs in nucleus) PMID:21811563
- IAA4/5 (Auxin-induced protein IAA4): enables, IPI with UniProtKB:P49677 PMID:9342315
- AB80 (Chlorophyll a-b binding protein AB80, chloroplastic): enables, IPI with UniProtKB:O22265 PMID:15292240; enables, IPI with UniProtKB:O22265 PMID:20424608

protein farnesyltransferase activity (molecular function, GO:0004660)
- FTB: enables, ISS
- FTA: enables, ISS

protein geranylgeranyltransferase activity (molecular function, GO:0004661)
- FTA: enables, ISS

protein homodimerization activity (molecular function, GO:0042803)
- AMADH1: enables, IDA PMID:20026072
- OEP16 (Outer envelope pore protein 16, chloroplastic): enables, IDA PMID:9256512
- AMADH2: enables, IDA PMID:20026072

protein serine/threonine phosphatase activity (molecular function, GO:0004722)
- FYPP: enables, IDA PMID:12468726

proton motive force dependent protein transmembrane transporter activity (molecular function, GO:0009977)
- TATB: enables, IMP PMID:11502764
- TATA: enables, IMP PMID:10402459

sodium ion binding (molecular function, GO:0031402)
- AMADH1: enables, IDA PMID:20026072
- AMADH2: enables, IDA PMID:20026072

sulfite reductase (ferredoxin) activity (molecular function, GO:0050311)
- SIR: enables, ISS

trans-cinnamate 4-monooxygenase activity (molecular function, GO:0016710)
- CYP73A9 (Trans-cinnamate 4-monooxygenase): enables, ISS

translation elongation factor activity (molecular function, GO:0003746)
- tufA: enables, TAS PMID:15219860

translation initiation factor activity (molecular function, GO:0003743)
- eIF4E: enables, IDA PMID:15469495; enables, ISS

transmembrane protein transporter activity (molecular function, GO:0008320)
- SecA: enables, IDA PMID:7989297

voltage-gated monoatomic anion channel activity (molecular function, GO:0008308)
- OEP21: enables, IDA PMID:10523295

voltage-gated monoatomic cation channel activity (molecular function, GO:0022843)
- OEP24: enables, IDA PMID:9668138

zinc ion binding (molecular function, GO:0008270)
- FTB: enables, ISS
- FYPP: enables, IDA PMID:12468726

arbuscular mycorrhizal association (biological process, GO:0036377)
- CYCLOPS: involved in, IMP PMID:12634913; involved in, IMP PMID:12634914

biological process involved in symbiotic interaction (biological process, GO:0044403)
- NLEC1 (Nodule lectin): involved in, NAS PMID:8685275

cellular detoxification of aldehyde (biological process, GO:0110095)
- AMADH1: involved in, IDA PMID:20026072
- AMADH2: involved in, IDA PMID:20026072

defense response to virus (biological process, GO:0051607)
- eIF4E: involved in, IDA PMID:15469495; involved in, ISS

embryo development ending in seed dormancy (biological process, GO:0009793)
- SBEI: involved in, IMP PMID:7894509

flower development (biological process, GO:0009908)
- COCH: involved in, IMP PMID:23136374; involved in, IMP PMID:23151794

folic acid biosynthetic process (biological process, GO:0046656)
- MitHPPK/DHPS: involved in, IDA PMID:9118956

gibberellin biosynthetic process (biological process, GO:0009686)
- LE: involved in, IDA PMID:9238076

glycine decarboxylation via glycine cleavage system (biological process, GO:0019464)
- GDCSH: involved in, IDA PMID:3143355
- GDCSP: involved in, IDA PMID:3143355
- LPD: involved in, IDA PMID:3143355
- GDCST: involved in, IDA PMID:3143355

glycoprotein biosynthetic process (biological process, GO:0009101)
- UPTG: involved in, IDA PMID:9207152

leaf development (biological process, GO:0048366)
- COCH: involved in, IMP PMID:23151794

monoatomic cation transport (biological process, GO:0006812)
- OEP37: involved in, IDA PMID:16624824

monoatomic ion transmembrane transport (biological process, GO:0034220)
- SYM8: involved in, NAS PMID:17918620

negative regulation of DNA-templated transcription (biological process, GO:0045892)
- SIR: involved in, IDA PMID:11997391

negative regulation of flower development (biological process, GO:0009910)
- FYPP: involved in, IMP PMID:12468726

nodulation (biological process, GO:0009877)
- SYM8: involved in, IMP PMID:17918620
- CYCLOPS: involved in, IMP PMID:9790580; involved in, IMP PMID:21787150

oligosaccharide biosynthetic process (biological process, GO:0009312)
- STS1: involved in, IDA PMID:11675396

pentacyclic triterpenoid biosynthetic process (biological process, GO:0019745)
- OSCPSM: involved in, IDA PMID:10848960

protein farnesylation (biological process, GO:0018343)
- FTB: involved in, ISS
- FTA: involved in, ISS

protein geranylgeranylation (biological process, GO:0018344)
- FTA: involved in, ISS

protein import into chloroplast stroma (biological process, GO:0045037)
- OEP16: involved in, IDA PMID:9256512

protein import into chloroplast thylakoid membrane (biological process, GO:0045038)
- TATB: involved in, IDA PMID:11502764
- TATA: involved in, IDA PMID:10402459
- TATC: involved in, IDA PMID:22564412; involved in, IDA PMID:19207210

protein processing (biological process, GO:0016485)
- SPP: involved in, IDA PMID:10508853; involved in, TAS PMID:1385116; involved in, TAS PMID:7638164

protein stabilization (biological process, GO:0050821)
- HSP18.1: involved in, IMP PMID:19717454

protein transmembrane transport (biological process, GO:0071806)
- SecA: involved in, IDA PMID:7989297

protein transport by the Tat complex (biological process, GO:0043953)
- TATB: involved in, IDA PMID:11502764
- TATA: involved in, IDA PMID:10402459
- TATC: involved in, IDA PMID:19207210; involved in, IDA PMID:22564412

regulation of DNA-templated transcription (biological process, GO:0006355)
- MTF1: involved in, NAS PMID:9869431

regulation of chlorophyll catabolic process (biological process, GO:0010271)
- SGR: involved in, IMP PMID:17709752

regulation of monoatomic anion transport (biological process, GO:0044070)
- OEP21: involved in, IDA PMID:10523295

regulation of monoatomic ion transmembrane transport (biological process, GO:0034765)
- OEP24: involved in, IDA PMID:9668138

response to abscisic acid (biological process, GO:0009737)
- Q9SAZ0: involved in, IEP PMID:11283173
- Q9SAZ1: involved in, IEP PMID:11283173
- O80405: involved in, IEP PMID:11283173
- O48668: involved in, IEP PMID:11283173
- O48665: involved in, IEP PMID:11283173
- P02233: involved in, IEP PMID:11283173

stipule development (biological process, GO:0010865)
- COCH: involved in, IMP PMID:23136374; involved in, IMP PMID:10948249; involved in, IMP PMID:19488780

strigolactone biosynthetic process (biological process, GO:1901601)
- RMS3: involved in, IDA PMID:27479744

sulfide oxidation (biological process, GO:0019418)
- SIR: involved in, IDA PMID:11163356; involved in, ISS

tissue development (biological process, GO:0009888)
- MTF1: involved in, NAS PMID:9869431

translational elongation (biological process, GO:0006414)
- tufA: involved in, TAS PMID:15219860

translational initiation (biological process, GO:0006413)
- eIF4E: involved in, IDA PMID:15469495; involved in, ISS

transport of virus in host, cell to cell (biological process, GO:0046740)
- PVIP (OBERON-like protein): involved in, ISS PMID:14963126
